microRNA set: NONMMUG042088
Species: Mus musculus
Database: miEAA, NPInter mature

microRNAs (16):
- mmu-miR-760-3p
- mmu-miR-485-5p
- mmu-miR-330-5p
- mmu-miR-1962
- mmu-miR-876-5p
- mmu-miR-185-5p
- mmu-miR-376b-3p
- mmu-miR-7239-3p
- mmu-miR-193a-3p
- mmu-miR-190b-5p
- mmu-miR-326-3p
- mmu-miR-184-3p
- mmu-miR-882
- mmu-miR-33-5p
- mmu-miR-190a-5p
- mmu-miR-3473a
